Dbmc1 (diabetes mRNA cluster 1)
Mus musculus, TransmiR v3, ChIP-seq

Level 1: binding at a predicted promoter (235):
mmu-let-7b mmu-let-7c-2 mmu-let-7k mmu-mir-101c mmu-mir-106a mmu-mir-12180 mmu-mir-12184 mmu-mir-12185 mmu-mir-12187 mmu-mir-12190 mmu-mir-12191 mmu-mir-12192 mmu-mir-12193 mmu-mir-12194 mmu-mir-12197 mmu-mir-12198 mmu-mir-12201 mmu-mir-12202 mmu-mir-124-2 mmu-mir-127 mmu-mir-1306 mmu-mir-135b mmu-mir-138-2 mmu-mir-142a mmu-mir-142b
mmu-mir-143 mmu-mir-145a mmu-mir-15a mmu-mir-16-1 mmu-mir-181c mmu-mir-181d mmu-mir-1839 mmu-mir-1843a mmu-mir-185 mmu-mir-187 mmu-mir-1901 mmu-mir-1928 mmu-mir-1941 mmu-mir-1942 mmu-mir-1945 mmu-mir-1961 mmu-mir-1970b mmu-mir-1970c mmu-mir-1983 mmu-mir-203b mmu-mir-204 mmu-mir-2136 mmu-mir-219a-2 mmu-mir-26b mmu-mir-297a-2
mmu-mir-297a-3 mmu-mir-297a-4 mmu-mir-297b mmu-mir-297c mmu-mir-29a mmu-mir-29b-1 mmu-mir-300 mmu-mir-3061 mmu-mir-3063 mmu-mir-3064 mmu-mir-3070-1 mmu-mir-3070-2 mmu-mir-3095 mmu-mir-3097 mmu-mir-325 mmu-mir-327 mmu-mir-335 mmu-mir-338 mmu-mir-342 mmu-mir-344-1 mmu-mir-344b mmu-mir-344c mmu-mir-344d-3 mmu-mir-344e mmu-mir-344h-1
mmu-mir-344h-2 mmu-mir-3471-1 mmu-mir-3473c mmu-mir-3473d mmu-mir-3473h mmu-mir-3475 mmu-mir-34a mmu-mir-3572 mmu-mir-3618 mmu-mir-376a mmu-mir-376b mmu-mir-376c mmu-mir-381 mmu-mir-3965 mmu-mir-3968 mmu-mir-431 mmu-mir-433 mmu-mir-466a mmu-mir-466b-1 mmu-mir-466b-2 mmu-mir-466b-3 mmu-mir-466b-4 mmu-mir-466b-5 mmu-mir-466b-6 mmu-mir-466b-7
mmu-mir-466b-8 mmu-mir-466c-1 mmu-mir-466c-2 mmu-mir-466c-3 mmu-mir-466d mmu-mir-466e mmu-mir-466f-1 mmu-mir-466f-2 mmu-mir-466f-3 mmu-mir-466g mmu-mir-466h mmu-mir-466i mmu-mir-466l mmu-mir-466m mmu-mir-466n mmu-mir-466o mmu-mir-466p mmu-mir-467a-1 mmu-mir-467a-10 mmu-mir-467a-2 mmu-mir-467a-3 mmu-mir-467a-4 mmu-mir-467a-5 mmu-mir-467a-6 mmu-mir-467a-7
mmu-mir-467a-8 mmu-mir-467a-9 mmu-mir-467b mmu-mir-467c mmu-mir-467d mmu-mir-467e mmu-mir-467h mmu-mir-484 mmu-mir-487b mmu-mir-495 mmu-mir-504 mmu-mir-5100 mmu-mir-5104b mmu-mir-5124a mmu-mir-5129 mmu-mir-5135 mmu-mir-5136 mmu-mir-539 mmu-mir-544 mmu-mir-5620 mmu-mir-5627 mmu-mir-568 mmu-mir-6236 mmu-mir-6241 mmu-mir-6244
mmu-mir-6337 mmu-mir-6340 mmu-mir-6367 mmu-mir-6369 mmu-mir-6386 mmu-mir-6387 mmu-mir-6393 mmu-mir-6395 mmu-mir-6413 mmu-mir-6481 mmu-mir-6537 mmu-mir-654 mmu-mir-667 mmu-mir-669a-1 mmu-mir-669a-10 mmu-mir-669a-11 mmu-mir-669a-12 mmu-mir-669a-2 mmu-mir-669a-3 mmu-mir-669a-4 mmu-mir-669a-5 mmu-mir-669a-6 mmu-mir-669a-7 mmu-mir-669a-8 mmu-mir-669a-9
mmu-mir-669b mmu-mir-669c mmu-mir-669d mmu-mir-669d-2 mmu-mir-669e mmu-mir-669f mmu-mir-669g mmu-mir-669h mmu-mir-669i mmu-mir-669j mmu-mir-669k mmu-mir-669l mmu-mir-669m-1 mmu-mir-669m-2 mmu-mir-669o mmu-mir-669p-1 mmu-mir-669p-2 mmu-mir-6715 mmu-mir-673 mmu-mir-674 mmu-mir-681 mmu-mir-6901 mmu-mir-6934 mmu-mir-6937 mmu-mir-6944
mmu-mir-6948 mmu-mir-6951 mmu-mir-6957 mmu-mir-6980 mmu-mir-6981 mmu-mir-6984 mmu-mir-6993 mmu-mir-701 mmu-mir-7010 mmu-mir-7023 mmu-mir-7064 mmu-mir-7079 mmu-mir-7082 mmu-mir-7116 mmu-mir-718 mmu-mir-7215 mmu-mir-7239 mmu-mir-7243 mmu-mir-762 mmu-mir-7649 mmu-mir-7652 mmu-mir-7656 mmu-mir-7676-2 mmu-mir-7683 mmu-mir-7a-2
mmu-mir-8091 mmu-mir-8099-2 mmu-mir-8105 mmu-mir-8109 mmu-mir-8120 mmu-mir-873b mmu-mir-879 mmu-mir-882 mmu-mir-9-3 mmu-mir-9768

Level 2: binding at a promoter supported by high-throughput data (291):
mmu-let-7c-1, mmu-let-7f-2, mmu-let-7g, mmu-let-7i, mmu-mir-101b, mmu-mir-103-1, mmu-mir-103-2, mmu-mir-106b, mmu-mir-107, mmu-mir-1190, mmu-mir-1191a, mmu-mir-1192, mmu-mir-1198, mmu-mir-1249, mmu-mir-125b-2, mmu-mir-128-1, mmu-mir-1291, mmu-mir-130a, mmu-mir-130b, mmu-mir-140, mmu-mir-146a, mmu-mir-147, mmu-mir-151, mmu-mir-155, mmu-mir-15b,
mmu-mir-16-2, mmu-mir-17, mmu-mir-1843b, mmu-mir-188, mmu-mir-1893, mmu-mir-1895, mmu-mir-1898, mmu-mir-18a, mmu-mir-1902, mmu-mir-1907, mmu-mir-1927, mmu-mir-1929, mmu-mir-1931, mmu-mir-1933, mmu-mir-1934, mmu-mir-1936, mmu-mir-1938, mmu-mir-1947, mmu-mir-1948, mmu-mir-1950, mmu-mir-1951, mmu-mir-1955, mmu-mir-1956, mmu-mir-1957a, mmu-mir-1958,
mmu-mir-1960, mmu-mir-1966, mmu-mir-1967, mmu-mir-1981, mmu-mir-19a, mmu-mir-19b-1, mmu-mir-1b, mmu-mir-207, mmu-mir-20a, mmu-mir-2137, mmu-mir-218-1, mmu-mir-219b, mmu-mir-224, mmu-mir-23b, mmu-mir-24-1, mmu-mir-25, mmu-mir-26a-1, mmu-mir-26a-2, mmu-mir-27b, mmu-mir-28a, mmu-mir-301a, mmu-mir-301b, mmu-mir-3058, mmu-mir-3060, mmu-mir-3066,
mmu-mir-3068, mmu-mir-3069, mmu-mir-3077, mmu-mir-3092, mmu-mir-3094, mmu-mir-3098, mmu-mir-30a, mmu-mir-30c-1, mmu-mir-30c-2, mmu-mir-30d, mmu-mir-30e, mmu-mir-31, mmu-mir-3103, mmu-mir-3104, mmu-mir-3105, mmu-mir-3112, mmu-mir-3113, mmu-mir-32, mmu-mir-320, mmu-mir-322, mmu-mir-33, mmu-mir-331, mmu-mir-340, mmu-mir-345, mmu-mir-3473a,
mmu-mir-3473e, mmu-mir-3473g, mmu-mir-3474, mmu-mir-34b, mmu-mir-34c, mmu-mir-350, mmu-mir-351, mmu-mir-3569, mmu-mir-361, mmu-mir-362, mmu-mir-3620, mmu-mir-3971, mmu-mir-423, mmu-mir-449a, mmu-mir-449b, mmu-mir-449c, mmu-mir-450a-1, mmu-mir-450a-2, mmu-mir-450b, mmu-mir-452, mmu-mir-463, mmu-mir-465a, mmu-mir-465b-1, mmu-mir-465b-2, mmu-mir-465c-1,
mmu-mir-465c-2, mmu-mir-465d, mmu-mir-470, mmu-mir-471, mmu-mir-491, mmu-mir-500, mmu-mir-501, mmu-mir-503, mmu-mir-505, mmu-mir-5098, mmu-mir-5106, mmu-mir-5113, mmu-mir-5116, mmu-mir-5121, mmu-mir-5123, mmu-mir-5125, mmu-mir-5128, mmu-mir-5131, mmu-mir-5132, mmu-mir-5134, mmu-mir-532, mmu-mir-542, mmu-mir-546, mmu-mir-5617, mmu-mir-5618,
mmu-mir-5619, mmu-mir-5621, mmu-mir-5622, mmu-mir-5625, mmu-mir-5710, mmu-mir-592, mmu-mir-6238, mmu-mir-6336, mmu-mir-6345, mmu-mir-6352, mmu-mir-6371, mmu-mir-6391, mmu-mir-6399, mmu-mir-6400, mmu-mir-6407, mmu-mir-6539, mmu-mir-664, mmu-mir-672, mmu-mir-676, mmu-mir-684-1, mmu-mir-687, mmu-mir-6897, mmu-mir-6898, mmu-mir-690, mmu-mir-6902,
mmu-mir-6905, mmu-mir-691, mmu-mir-6918, mmu-mir-692-1, mmu-mir-692-3, mmu-mir-6920, mmu-mir-6927, mmu-mir-6929, mmu-mir-6932, mmu-mir-6935, mmu-mir-6939, mmu-mir-6941, mmu-mir-6942, mmu-mir-6943, mmu-mir-6946, mmu-mir-6954, mmu-mir-6958, mmu-mir-6959, mmu-mir-6960, mmu-mir-6961, mmu-mir-6965, mmu-mir-6967-2, mmu-mir-6975, mmu-mir-6979, mmu-mir-6986,
mmu-mir-6991, mmu-mir-6992, mmu-mir-6994, mmu-mir-6995, mmu-mir-6997, mmu-mir-7002, mmu-mir-7004, mmu-mir-7006, mmu-mir-7008, mmu-mir-7009, mmu-mir-7013, mmu-mir-7015, mmu-mir-702, mmu-mir-7021, mmu-mir-7024, mmu-mir-7030, mmu-mir-7032, mmu-mir-7033, mmu-mir-7035, mmu-mir-7036a, mmu-mir-7036b, mmu-mir-7038, mmu-mir-7039, mmu-mir-704, mmu-mir-7041,
mmu-mir-7042, mmu-mir-7051, mmu-mir-706, mmu-mir-7060, mmu-mir-7061, mmu-mir-7065, mmu-mir-7069, mmu-mir-7071, mmu-mir-7073, mmu-mir-7081, mmu-mir-7089, mmu-mir-7090, mmu-mir-7091, mmu-mir-7092, mmu-mir-7093, mmu-mir-7119, mmu-mir-719, mmu-mir-7219, mmu-mir-7225, mmu-mir-7231, mmu-mir-7237, mmu-mir-7238, mmu-mir-741, mmu-mir-742, mmu-mir-743a,
mmu-mir-743b, mmu-mir-744, mmu-mir-7578, mmu-mir-760, mmu-mir-761, mmu-mir-7646, mmu-mir-7648, mmu-mir-7650, mmu-mir-7651, mmu-mir-7653, mmu-mir-7654, mmu-mir-7655, mmu-mir-7657, mmu-mir-7659, mmu-mir-7660, mmu-mir-7663, mmu-mir-7666, mmu-mir-7670, mmu-mir-7672, mmu-mir-7673, mmu-mir-7675, mmu-mir-7682, mmu-mir-7a-1, mmu-mir-8090, mmu-mir-8092,
mmu-mir-8094, mmu-mir-8097, mmu-mir-8108, mmu-mir-8112, mmu-mir-8114, mmu-mir-871, mmu-mir-872, mmu-mir-878, mmu-mir-880, mmu-mir-881, mmu-mir-883a, mmu-mir-883b, mmu-mir-92a-1, mmu-mir-93, mmu-mir-98, mmu-mir-99a
